Relations of Homo sapiens CTR9 in MSigDB transcription factor motif sets, through Pathway Commons

CTR9 has its expression controlled by ELK1; ETS1; ETV7; FOXO4; GABPA; GABPB2; LEF1; MEF2A; MYOD1; SP1.